# Elevated expression in non-classical monocyte (blood cell)

Organism: Homo sapiens
Source: Human Protein Atlas

Genes (453):
- GRK3: (group enriched, 4.3 nTPM)
- KLHL25: (immune cell enhanced, 3.9 nTPM)
- ACRBP: (group enriched, 31.2 nTPM)
- TSPAN4: (group enriched, 40.2 nTPM)
- TKT: (group enriched, 243.2 nTPM)
- TTYH3: (immune cell enhanced, 8.4 nTPM)
- EPB41L3 (erythrocyte membrane protein band 4.1 like 3): (immune cell enhanced, 12.5 nTPM)
- PRR11: (immune cell enhanced, 9.6 nTPM)
- E2F1: (immune cell enhanced, 1.0 nTPM)
- SLC22A15: (immune cell enhanced, 1.2 nTPM)
- C2: (immune cell enhanced, 26.1 nTPM)
- PLAGL2: (group enriched, 34.9 nTPM)
- CYFIP1: (group enriched, 12.6 nTPM)
- SULT1A3: (group enriched, 26.8 nTPM)
- ENSG00000289692: (group enriched, 9.5 nTPM)
- TRMT61A: (immune cell enhanced, 10.8 nTPM)
- PLXDC2: (group enriched, 37.5 nTPM)
- TLR8 (toll like receptor 8): (group enriched, 15.7 nTPM)
- CXCL2: (group enriched, 1.1 nTPM)
- MITF: (group enriched, 6.0 nTPM)
- NR4A1: (group enriched, 54.4 nTPM)
- TCN2: (group enriched, 23.9 nTPM)
- CAMKK2: (group enriched, 39.7 nTPM)
- S100A3: (group enriched, 6.3 nTPM)
- LILRA1: (immune cell enhanced, 169.8 nTPM)
- LRP1 (LDL receptor related protein 1): (group enriched, 2.5 nTPM)
- RAB34: (group enriched, 23.5 nTPM)
- NHSL1: (immune cell enhanced, 1.7 nTPM)
- EDN1: (immune cell enriched, 4.9 nTPM)
- HNMT: (group enriched, 52.5 nTPM)
- NAGA: (group enriched, 259.0 nTPM)
- SFMBT2: (immune cell enhanced, 4.6 nTPM)
- TJP2: (immune cell enhanced, 2.3 nTPM)
- IFITM3: (immune cell enhanced, 3364.2 nTPM)
- EPHX3 (epoxide hydrolase 3): (immune cell enhanced, 2.4 nTPM)
- HLA-DPA1: (group enriched, 725.0 nTPM)
- SCUBE2: (immune cell enriched, 1.0 nTPM)
- CD74: (group enriched, 8146.1 nTPM)
- LYNX1: (group enriched, 17.6 nTPM)
- OAS3: (immune cell enhanced, 15.3 nTPM)
- HBEGF: (group enriched, 1.6 nTPM)
- SERPINA2: (immune cell enhanced, 2.2 nTPM)
- NAAA: (immune cell enhanced, 585.2 nTPM)
- ARHGEF10L: (group enriched, 4.8 nTPM)
- CLEC4F: (group enriched, 4.4 nTPM)
- SHTN1: (group enriched, 6.6 nTPM)
- OAS1: (immune cell enhanced, 575.0 nTPM)
- CLEC4A: (group enriched, 130.7 nTPM)
- DGKG: (group enriched, 1.5 nTPM)
- MFAP4: (group enriched, 1.9 nTPM)
- TRIQK: (immune cell enhanced, 33.2 nTPM)
- NPC2: (group enriched, 1258.0 nTPM)
- SLC5A10: (group enriched, 4.9 nTPM)
- ROGDI: (group enriched, 62.1 nTPM)
- PTPN13: (immune cell enhanced, 2.0 nTPM)
- ICAM4: (immune cell enriched, 216.1 nTPM)
- TRIB1: (group enriched, 3.5 nTPM)
- NPEPL1 (aminopeptidase like 1): (group enriched, 18.9 nTPM)
- TMT1A: (group enriched, 59.0 nTPM)
- APH1B: (immune cell enhanced, 108.2 nTPM)
- EVI5L: (immune cell enhanced, 1.2 nTPM)
- CABP4: (immune cell enriched, 12.1 nTPM)
- CDYL2: (group enriched, 4.0 nTPM)
- AP2A1: (immune cell enhanced, 20.6 nTPM)
- MAFB: (group enriched, 121.9 nTPM)
- RHOQ: (group enriched, 2.0 nTPM)
- STXBP2: (immune cell enhanced, 837.8 nTPM)
- ADGRE2: (group enriched, 90.2 nTPM)
- SIGLEC5: (group enriched, 96.2 nTPM)
- CLIC2: (group enriched, 14.4 nTPM)
- GUCY1A1: (immune cell enhanced, 10.1 nTPM)
- CTSH: (group enriched, 95.3 nTPM)
- MS4A14: (immune cell enhanced, 8.0 nTPM)
- CEBPA: (group enriched, 15.8 nTPM)
- SLC18A1: (immune cell enhanced, 2.8 nTPM)
- PPT1: (group enriched, 818.8 nTPM)
- RHOC: (immune cell enhanced, 1403.4 nTPM)
- OSBPL5: (group enriched, 11.6 nTPM)
- OCRL: (group enriched, 3.7 nTPM)
- CYP2U1: (immune cell enhanced, 2.9 nTPM)
- TNFRSF1B: (immune cell enhanced, 387.7 nTPM)
- STX7: (group enriched, 61.9 nTPM)
- CD300H: (group enriched, 1135.8 nTPM)
- SIGLEC16: (immune cell enhanced, 2.9 nTPM)
- TNFSF10: (group enriched, 214.1 nTPM)
- DLC1: (group enriched, 1.1 nTPM)
- ZDHHC1: (immune cell enhanced, 1.3 nTPM)
- TAGLN: (group enriched, 63.9 nTPM)
- AIFM3: (group enriched, 1.9 nTPM)
- NEFH: (immune cell enhanced, 4.7 nTPM)
- GPR35: (group enriched, 12.3 nTPM)
- FGD2: (group enriched, 72.0 nTPM)
- NFKBIZ: (immune cell enhanced, 34.1 nTPM)
- FBLN1: (immune cell enhanced, 2.5 nTPM)
- NID1: (group enriched, 7.3 nTPM)
- SPATA6: (immune cell enhanced, 5.9 nTPM)
- SULT1A1: (group enriched, 114.4 nTPM)
- C10orf105: (immune cell enhanced, 2.1 nTPM)
- TFRC: (immune cell enhanced, 9.2 nTPM)
- CDH13: (immune cell enhanced, 4.3 nTPM)
- LY6E: (immune cell enhanced, 756.5 nTPM)
- SAMD4A (sterile alpha motif domain containing 4A): (immune cell enhanced, 1.0 nTPM)
- PAPSS2: (group enriched, 7.7 nTPM)
- TFEB: (group enriched, 14.2 nTPM)
- RBBP8 (RB binding protein 8, endonuclease): (immune cell enhanced, 37.0 nTPM)
- ELOVL3: (group enriched, 6.0 nTPM)
- JUP: (group enriched, 44.2 nTPM)
- ABCC3: (immune cell enhanced, 6.4 nTPM)
- P2RX1: (immune cell enhanced, 46.5 nTPM)
- STARD8 (StAR related lipid transfer domain containing 8): (group enriched, 4.8 nTPM)
- EGFL7 (EGF like domain multiple 7): (group enriched, 5.6 nTPM)
- LYNX1-SLURP2: (immune cell enhanced, 1.4 nTPM)
- THEMIS2: (group enriched, 457.0 nTPM)
- PPM1L: (immune cell enhanced, 4.9 nTPM)
- P2RX7: (group enriched, 3.3 nTPM)
- FBN2: (immune cell enhanced, 2.2 nTPM)
- ACY3: (immune cell enhanced, 34.3 nTPM)
- FAM114A1: (group enriched, 1.4 nTPM)
- LIPA: (group enriched, 199.7 nTPM)
- PPP1R17: (immune cell enriched, 52.2 nTPM)
- C9orf72: (group enriched, 37.0 nTPM)
- PAQR4 (progestin and adipoQ receptor family member 4): (immune cell enriched, 3.6 nTPM)
- PDK4: (group enriched, 39.9 nTPM)
- SLC2A6: (immune cell enhanced, 73.5 nTPM)
- CPM: (group enriched, 7.5 nTPM)
- PIK3AP1: (group enriched, 123.7 nTPM)
- HRAS: (immune cell enhanced, 4.0 nTPM)
- CXCL10: (group enriched, 37.1 nTPM)
- TGFBI: (group enriched, 121.9 nTPM)
- CTNND1: (group enriched, 5.8 nTPM)
- RRAS: (group enriched, 25.1 nTPM)
- KDM4D: (immune cell enhanced, 2.2 nTPM)
- C18orf54 (chromosome 18 open reading frame 54): (immune cell enhanced, 1.9 nTPM)
- MPEG1: (group enriched, 245.5 nTPM)
- TBC1D8: (immune cell enhanced, 38.3 nTPM)
- TESC: (immune cell enhanced, 262.4 nTPM)
- SORT1: (immune cell enhanced, 10.9 nTPM)
- ERRFI1: (immune cell enriched, 2.0 nTPM)
- SLC7A7: (immune cell enhanced, 447.3 nTPM)
- CIMAP1B: (group enriched, 58.2 nTPM)
- LGALS3: (group enriched, 443.7 nTPM)
- WDR62: (immune cell enhanced, 2.7 nTPM)
- PLXNB2: (group enriched, 21.3 nTPM)
- ANXA2: (group enriched, 2699.3 nTPM)
- CORO1B: (immune cell enhanced, 222.9 nTPM)
- POU2F2: (immune cell enhanced, 95.1 nTPM)
- HHEX: (group enriched, 50.9 nTPM)
- BCL2A1: (group enriched, 384.0 nTPM)
- PLB1: (group enriched, 5.0 nTPM)
- SAT1 (spermidine/spermine N1-acetyltransferase 1): (group enriched, 2462.2 nTPM)
- CHST2: (group enriched, 11.4 nTPM)
- CES4A: (immune cell enhanced, 3.6 nTPM)
- ABI3: (immune cell enhanced, 792.7 nTPM)
- SIGLEC14: (group enriched, 58.8 nTPM)
- OSGIN1: (immune cell enhanced, 12.7 nTPM)
- ZNF385A: (group enriched, 26.0 nTPM)
- GPBAR1: (group enriched, 698.6 nTPM)
- BCL6: (group enriched, 77.1 nTPM)
- ATF3: (immune cell enhanced, 6.4 nTPM)
- COLGALT1: (group enriched, 19.7 nTPM)
- PDGFRB: (immune cell enhanced, 1.6 nTPM)
- TPPP3: (immune cell enhanced, 66.0 nTPM)
- ADA: (group enriched, 351.2 nTPM)
- FCGR3A: (group enriched, 4107.1 nTPM)
- LILRB2: (group enriched, 152.2 nTPM)
- SNX27: (group enriched, 35.4 nTPM)
- PHTF2: (immune cell enhanced, 25.7 nTPM)
- CFAP57: (immune cell enhanced, 1.2 nTPM)
- ARRB1: (immune cell enhanced, 137.5 nTPM)
- FLVCR2: (group enriched, 11.9 nTPM)
- LKAAEAR1 (LKAAEAR motif containing 1): (group enriched, 13.0 nTPM)
- VPS37C: (group enriched, 2.4 nTPM)
- DENND2B: (immune cell enriched, 2.9 nTPM)
- SIDT2: (group enriched, 152.0 nTPM)
- LYPD2 (LY6/PLAUR domain containing 2): (immune cell enriched, 442.4 nTPM)
- FAM110A (family with sequence similarity 110 member A): (group enriched, 249.3 nTPM)
- SLC31A1: (group enriched, 31.1 nTPM)
- LCN2: (group enriched, 4.7 nTPM)
- CRYBB1: (group enriched, 7.6 nTPM)
- MARCHF1: (group enriched, 45.6 nTPM)
- CASP5: (group enriched, 41.4 nTPM)
- GCH1: (immune cell enhanced, 11.2 nTPM)
- NOTCH2NLA: (group enriched, 42.1 nTPM)
- SLC24A4: (group enriched, 11.6 nTPM)
- CD68: (immune cell enhanced, 3764.8 nTPM)
- IFI30: (group enriched, 9916.5 nTPM)
- SEZ6L: (group enriched, 5.4 nTPM)
- PVR: (group enriched, 5.1 nTPM)
- MAN2B1: (group enriched, 139.1 nTPM)
- MS4A4A: (group enriched, 83.2 nTPM)
- UBE2E2: (group enriched, 55.0 nTPM)
- MAPT: (immune cell enhanced, 1.7 nTPM)
- PYCARD: (group enriched, 1158.7 nTPM)
- SERPINA1: (group enriched, 4540.7 nTPM)
- CALB1: (immune cell enhanced, 7.0 nTPM)
- PGA4: (group enriched, 3.4 nTPM)
- LBX2: (immune cell enhanced, 2.2 nTPM)
- INSIG1: (group enriched, 503.5 nTPM)
- XPNPEP2: (group enriched, 2.8 nTPM)
- FNIP2: (group enriched, 7.2 nTPM)
- UBXN11: (group enriched, 73.8 nTPM)
- FIBCD1: (immune cell enriched, 1.1 nTPM)
- ITGAL: (immune cell enhanced, 122.4 nTPM)
- ADISSP: (group enriched, 236.3 nTPM)
- CDC42EP4: (immune cell enhanced, 20.2 nTPM)
- RIN1: (immune cell enhanced, 9.8 nTPM)
- TIAM2: (immune cell enhanced, 9.5 nTPM)
- MTMR11: (immune cell enhanced, 1.3 nTPM)
- CALHM6: (immune cell enhanced, 866.3 nTPM)
- CFP: (group enriched, 872.6 nTPM)
- FGFRL1: (immune cell enhanced, 1.2 nTPM)
- OLFML2B: (group enriched, 5.5 nTPM)
- SLC31A2: (group enriched, 424.7 nTPM)
- CCDC24: (group enriched, 1.8 nTPM)
- CKB: (immune cell enriched, 292.6 nTPM)
- MMP8: (immune cell enhanced, 1.7 nTPM)
- WARS1: (immune cell enhanced, 1617.8 nTPM)
- LACC1: (group enriched, 8.0 nTPM)
- MS4A7: (group enriched, 1495.7 nTPM)
- SLC43A3: (group enriched, 147.3 nTPM)
- FRMD3 (FERM domain containing 3): (group enriched, 1.5 nTPM)
- GSTA4 (glutathione S-transferase alpha 4): (immune cell enriched, 20.1 nTPM)
- SLC45A1: (immune cell enriched, 4.0 nTPM)
- SCARB2: (group enriched, 25.0 nTPM)
- GPR20: (group enriched, 4.3 nTPM)
- IGFBP6: (immune cell enhanced, 20.2 nTPM)
- SMAD1: (immune cell enhanced, 22.3 nTPM)
- QPRT: (group enriched, 9.1 nTPM)
- SEMA4A (semaphorin 4A): (group enriched, 76.6 nTPM)
- LPL: (immune cell enhanced, 4.2 nTPM)
- BATF3: (group enriched, 99.6 nTPM)
- CEACAM8: (group enriched, 1.1 nTPM)
- PTGIR: (group enriched, 38.9 nTPM)
- BLTP3A: (immune cell enhanced, 1.2 nTPM)
- CDC42EP2: (group enriched, 90.7 nTPM)
- ADD2: (immune cell enhanced, 2.3 nTPM)
- MYOF: (immune cell enhanced, 26.7 nTPM)
- KCNE3: (group enriched, 36.8 nTPM)
- STX11: (group enriched, 200.0 nTPM)
- ULK2: (group enriched, 3.4 nTPM)
- HCK (HCK proto-oncogene, Src family tyrosine kinase): (group enriched, 1255.3 nTPM)
- DPYSL2 (dihydropyrimidinase like 2): (group enriched, 49.0 nTPM)
- ZNF703: (group enriched, 4.3 nTPM)
- CST3: (group enriched, 4321.2 nTPM)
- TTYH2: (group enriched, 28.8 nTPM)
- LIPN: (group enriched, 8.5 nTPM)
- C3 (complement C3): (immune cell enriched, 14.5 nTPM)
- KIAA0930: (group enriched, 17.4 nTPM)
- SULT1A2: (group enriched, 4.7 nTPM)
- MERTK: (group enriched, 5.5 nTPM)
- PALM: (immune cell enriched, 1.9 nTPM)
- NEURL1: (group enriched, 111.7 nTPM)
- CEP15: (immune cell enhanced, 28.3 nTPM)
- HOXA1: (group enriched, 7.0 nTPM)
- LRRC25: (group enriched, 710.4 nTPM)
- SCGB3A1 (secretoglobin family 3A member 1): (immune cell enhanced, 52.0 nTPM)
- SCIMP: (group enriched, 267.0 nTPM)
- MTSS1: (immune cell enhanced, 169.7 nTPM)
- BCAT1: (immune cell enhanced, 17.3 nTPM)
- IMPDH1: (group enriched, 136.7 nTPM)
- NDST1: (group enriched, 4.7 nTPM)
- CDKN1C: (group enriched, 288.3 nTPM)
- CDKN2B (cyclin dependent kinase inhibitor 2B): (group enriched, 9.0 nTPM)
- ITSN1: (immune cell enhanced, 5.1 nTPM)
- SH2D1B: (group enriched, 149.7 nTPM)
- AP1S2: (group enriched, 175.6 nTPM)
- C1QB (complement C1q B chain): (group enriched, 103.0 nTPM)
- FAM110B: (group enriched, 7.1 nTPM)
- TNFRSF8: (group enriched, 97.0 nTPM)
- NOD2: (group enriched, 8.4 nTPM)
- TLR2: (group enriched, 122.1 nTPM)
- IRAK3: (group enriched, 42.3 nTPM)
- TNF: (immune cell enhanced, 73.4 nTPM)
- RASGEF1B: (group enriched, 20.7 nTPM)
- LST1: (immune cell enhanced, 1767.7 nTPM)
- MYO10: (immune cell enriched, 2.6 nTPM)
- MBD2: (immune cell enhanced, 5.0 nTPM)
- TMT1B: (group enriched, 3.3 nTPM)
- GNS: (immune cell enhanced, 229.4 nTPM)
- SH3RF1: (group enriched, 6.8 nTPM)
- SLC37A2: (group enriched, 19.3 nTPM)
- POFUT1: (immune cell enhanced, 18.3 nTPM)
- NLRC4: (group enriched, 46.7 nTPM)
- TNS1: (group enriched, 4.0 nTPM)
- ZNF197: (immune cell enhanced, 4.7 nTPM)
- PLA2G4A: (group enriched, 4.0 nTPM)
- CPED1: (group enriched, 7.6 nTPM)
- CD33: (group enriched, 58.0 nTPM)
- KCTD15: (group enriched, 5.0 nTPM)
- LRMDA: (group enriched, 17.3 nTPM)
- C3AR1: (group enriched, 373.1 nTPM)
- SIGLEC10 (sialic acid binding Ig like lectin 10): (group enriched, 542.7 nTPM)
- TCF7L2 (transcription factor 7 like 2): (group enriched, 61.8 nTPM)
- SYT17 (synaptotagmin 17): (group enriched, 20.2 nTPM)
- EGR2: (group enriched, 2.2 nTPM)
- ENG: (group enriched, 22.2 nTPM)
- PILRA (paired immunoglobin like type 2 receptor alpha): (immune cell enhanced, 1150.6 nTPM)
- AVPR2: (group enriched, 3.2 nTPM)
- HCAR3: (group enriched, 84.6 nTPM)
- FKBP15: (immune cell enhanced, 5.0 nTPM)
- RASL11A: (immune cell enhanced, 1.3 nTPM)
- CLIP4: (immune cell enhanced, 24.7 nTPM)
- RHOB: (group enriched, 13.4 nTPM)
- DUSP5: (immune cell enhanced, 10.3 nTPM)
- C19orf38: (group enriched, 394.4 nTPM)
- CUX1: (immune cell enhanced, 35.1 nTPM)
- GASK1B: (group enriched, 14.0 nTPM)
- KCNMA1 (potassium calcium-activated channel subfamily M alpha 1): (immune cell enhanced, 1.7 nTPM)
- ADAMTSL4: (immune cell enhanced, 1.3 nTPM)
- SIGLEC11: (immune cell enhanced, 1.3 nTPM)
- SULF2: (group enriched, 8.7 nTPM)
- ASPHD2: (immune cell enhanced, 5.3 nTPM)
- CARD9: (immune cell enhanced, 48.7 nTPM)
- PPM1N (protein phosphatase, Mg2+/Mn2+ dependent 1N (putative)): (immune cell enriched, 137.2 nTPM)
- CETP: (immune cell enhanced, 2.3 nTPM)
- CXCL16: (group enriched, 141.8 nTPM)
- GRN: (group enriched, 550.5 nTPM)
- GOLM1: (group enriched, 4.2 nTPM)
- TRIM36: (immune cell enhanced, 6.5 nTPM)
- FILIP1L (filamin A interacting protein 1 like): (immune cell enhanced, 3.0 nTPM)
- VNN1: (immune cell enhanced, 12.0 nTPM)
- CYBRD1 (cytochrome b reductase 1): (group enriched, 13.7 nTPM)
- ITLN1: (group enriched, 24.2 nTPM)
- ADAP2: (group enriched, 43.7 nTPM)
- VDR: (group enriched, 6.7 nTPM)
- PAK1: (group enriched, 203.7 nTPM)
- CCDC88A: (group enriched, 6.8 nTPM)
- C1QA: (group enriched, 184.6 nTPM)
- SGMS2: (group enriched, 1.4 nTPM)
- FBXL6: (immune cell enhanced, 1.6 nTPM)
- DMXL2 (Dmx like 2): (group enriched, 2.7 nTPM)
- CRISP3: (group enriched, 1.2 nTPM)
- XYLT1 (xylosyltransferase 1): (immune cell enhanced, 2.0 nTPM)
- RIPOR1: (group enriched, 15.2 nTPM)
- CD93: (group enriched, 7.5 nTPM)
- EPS8: (immune cell enhanced, 22.3 nTPM)
- CSTA: (group enriched, 162.5 nTPM)
- PRAM1 (PML-RARA regulated adaptor molecule 1): (group enriched, 122.0 nTPM)
- SNX24 (sorting nexin 24): (immune cell enhanced, 3.2 nTPM)
- S100Z (S100 calcium binding protein Z): (group enriched, 39.7 nTPM)
- CTSL: (group enriched, 196.2 nTPM)
- FGD4: (group enriched, 5.2 nTPM)
- MRAS: (immune cell enriched, 25.3 nTPM)
- CTTNBP2 (cortactin binding protein 2): (immune cell enriched, 7.9 nTPM)
- RIN3: (group enriched, 51.0 nTPM)
- TNS3: (group enriched, 4.0 nTPM)
- LILRA5 (leukocyte immunoglobulin like receptor A5): (group enriched, 312.7 nTPM)
- TLR5: (group enriched, 12.5 nTPM)
- CNTLN: (immune cell enhanced, 3.9 nTPM)
- CIITA: (group enriched, 23.5 nTPM)
- CYP4F22: (group enriched, 14.2 nTPM)
- TBC1D16: (immune cell enhanced, 2.3 nTPM)
- GAA: (group enriched, 69.0 nTPM)
- MCOLN1: (group enriched, 105.7 nTPM)
- SGCA: (group enriched, 1.4 nTPM)
- FGL2: (group enriched, 381.5 nTPM)
- ADGRD1: (group enriched, 1.9 nTPM)
- RETN (resistin): (group enriched, 47.6 nTPM)
- BMP4 (bone morphogenetic protein 4): (immune cell enhanced, 1.9 nTPM)
- ZNF710 (zinc finger protein 710): (immune cell enhanced, 5.7 nTPM)
- BTBD3: (immune cell enhanced, 3.5 nTPM)
- PCDH12: (immune cell enriched, 4.7 nTPM)
- CD4: (group enriched, 205.2 nTPM)
- FZD1: (immune cell enhanced, 2.8 nTPM)
- KYNU: (group enriched, 124.0 nTPM)
- KLF1: (immune cell enhanced, 1.2 nTPM)
- MAST2: (immune cell enhanced, 1.5 nTPM)
- NUDT16: (group enriched, 63.7 nTPM)
- PGA5: (group enriched, 2.4 nTPM)
- CDKN1A: (immune cell enhanced, 74.9 nTPM)
- NOXA1: (immune cell enhanced, 2.6 nTPM)
- SHISA4: (group enriched, 10.2 nTPM)
- SOX15: (immune cell enhanced, 10.6 nTPM)
- SEMA3A: (immune cell enriched, 1.5 nTPM)
- ZXDC: (immune cell enhanced, 4.4 nTPM)
- SFTPD: (group enriched, 36.5 nTPM)
- ZG16B: (group enriched, 9.3 nTPM)
- PECAM1: (immune cell enhanced, 706.3 nTPM)
- LILRB1: (group enriched, 74.2 nTPM)
- CSF1R: (immune cell enhanced, 650.1 nTPM)
- KLF4: (immune cell enhanced, 1.0 nTPM)
- SLC6A12: (group enriched, 7.0 nTPM)
- CTSB: (group enriched, 309.1 nTPM)
- GNGT2: (immune cell enhanced, 67.1 nTPM)
- DAPK1: (group enriched, 15.3 nTPM)
- NLN (neurolysin): (group enriched, 2.3 nTPM)
- OSCAR: (group enriched, 26.7 nTPM)
- SHCBP1: (immune cell enhanced, 2.5 nTPM)
- GUCY1B1: (group enriched, 24.0 nTPM)
- SLC11A1: (group enriched, 6.1 nTPM)
- HMOX1: (group enriched, 331.0 nTPM)
- COTL1 (coactosin like F-actin binding protein 1): (group enriched, 4600.6 nTPM)
- LTBR: (group enriched, 50.3 nTPM)
- HECW2: (immune cell enhanced, 3.7 nTPM)
- GPD2: (group enriched, 2.3 nTPM)
- CYSRT1: (immune cell enhanced, 1.0 nTPM)
- ELAVL4: (immune cell enhanced, 1.2 nTPM)
- CX3CR1: (immune cell enhanced, 451.3 nTPM)
- TBXAS1: (group enriched, 404.5 nTPM)
- CD300C: (immune cell enhanced, 243.7 nTPM)
- CDK2AP1 (cyclin dependent kinase 2 associated protein 1): (group enriched, 176.5 nTPM)
- EBI3: (group enriched, 6.4 nTPM)
- SIGLEC9: (group enriched, 122.4 nTPM)
- KNDC1: (immune cell enhanced, 1.1 nTPM)
- CREG1: (group enriched, 72.7 nTPM)
- P2RY1: (group enriched, 2.7 nTPM)
- CDH23: (immune cell enhanced, 38.2 nTPM)
- L1TD1: (immune cell enriched, 5.1 nTPM)
- KMO: (group enriched, 34.0 nTPM)
- LOXL3: (immune cell enhanced, 9.3 nTPM)
- CLCN1 (chloride voltage-gated channel 1): (immune cell enhanced, 1.4 nTPM)
- RNF130: (group enriched, 330.1 nTPM)
- AGPAT3: (immune cell enhanced, 9.6 nTPM)
- FCER1G: (immune cell enhanced, 7025.3 nTPM)
- CD86: (group enriched, 85.6 nTPM)
- PFKFB4: (group enriched, 25.2 nTPM)
- VMO1: (immune cell enriched, 112.2 nTPM)
- RPH3A: (group enriched, 4.6 nTPM)
- INTS3: (immune cell enhanced, 2.9 nTPM)
- SASH1: (group enriched, 1.2 nTPM)
- NLRP6: (group enriched, 4.6 nTPM)
- PHF19: (group enriched, 79.9 nTPM)
- CALML4: (group enriched, 66.4 nTPM)
- PTP4A3: (immune cell enhanced, 54.4 nTPM)
- LTF: (group enriched, 17.0 nTPM)
- HLA-DRA: (group enriched, 255.4 nTPM)
- THAP10: (immune cell enriched, 4.2 nTPM)
- TYMP (thymidine phosphorylase): (group enriched, 77.6 nTPM)
- SIRPB2: (group enriched, 24.5 nTPM)
- SYK: (group enriched, 60.5 nTPM)
- PKP4 (plakophilin 4): (immune cell enhanced, 2.0 nTPM)
- CD300E: (group enriched, 149.1 nTPM)
- RASSF4: (group enriched, 38.2 nTPM)
- FMNL2: (immune cell enhanced, 1.2 nTPM)
- DPCD (deleted in primary ciliary dyskinesia homolog (mouse)): (group enriched, 9.5 nTPM)
- RNF144B: (immune cell enhanced, 72.3 nTPM)
- PPARGC1B: (immune cell enhanced, 3.1 nTPM)
- SLC15A3 (solute carrier family 15 member 3): (group enriched, 6.4 nTPM)
- MCTP1: (group enriched, 40.8 nTPM)
- UGGT2: (group enriched, 6.0 nTPM)
- MEF2C (myocyte enhancer factor 2C): (group enriched, 71.9 nTPM)
- OPRL1: (group enriched, 12.5 nTPM)
- AMPD2: (group enriched, 44.8 nTPM)
- LDLRAD3: (immune cell enhanced, 6.5 nTPM)
- SNX21 (sorting nexin family member 21): (group enriched, 2.0 nTPM)
- BATF2: (group enriched, 2.8 nTPM)
- UTRN: (immune cell enhanced, 157.0 nTPM)
- NSMF: (group enriched, 12.1 nTPM)
- AIF1: (group enriched, 7784.5 nTPM)
- SPRED1: (immune cell enhanced, 1.4 nTPM)
- HAVCR2: (group enriched, 45.9 nTPM)
- SPN: (immune cell enhanced, 218.5 nTPM)
- ARHGAP29: (immune cell enhanced, 1.1 nTPM)
